Relations of Homo sapiens FMR1NB in curated interaction databases, through Pathway Commons

FMR1NB interacts with BOP1 (IntAct/BioGRID) [PMID 28514442, 33961781]; CEBPZ (IntAct/BioGRID) [PMID 26186194, 28514442, 33961781]; CWC22 (IntAct/BioGRID) [PMID 26186194, 28514442, 33961781]; GBA1 (BioGRID) [PMID 34644545]; NOP56 (IntAct/BioGRID) [PMID 26186194, 28514442]; NRDC (IntAct/BioGRID) [PMID 26186194, 28514442, 33961781]; ODR4 (BioGRID) [PMID 33961781]; PITHD1 (BioGRID) [PMID 26186194]; RPL26L1 (IntAct/BioGRID) [PMID 26186194, 28514442]; RPL5 (IntAct/BioGRID) [PMID 28514442, 33961781]; RRP12 (IntAct/BioGRID) [PMID 26186194, 28514442]; SMPX (BioGRID) [PMID 26186194]; UFSP2 (BioGRID) [PMID 33961781]; WT1 (IntAct/BioGRID) [PMID 27229929].